Organism: Homo sapiens
Source: Enrichr library ClinVar 2025
Set type: genes associated with a disease
Resource: https://www.ncbi.nlm.nih.gov/clinvar/

Genes (13):
BICD2, CAV3, DYSF, FLNC, INPP5K, LAMA2, MATR3, MMP12, MYOT, RYR1, SSUH2, SYNE1, TTR

Set: DISTAL MYOPATHY
